GO term: protein tyrosine/serine/threonine phosphatase activity
Species: Gallus gallus
Database: Gene Ontology annotations
Description: Catalysis of the reactions: protein serine + H2O = protein serine + phosphate; protein threonine phosphate + H2O = protein threonine + phosphate; and protein tyrosine phosphate + H2O = protein tyrosine + phosphate.
Identifier: GO:0008138
Parent terms: is a phosphoprotein phosphatase activity
Child terms with annotated genes: MAP kinase tyrosine/serine/threonine phosphatase activity (11)
Aspect: molecular function
Evidence codes: IBA biological aspect of ancestor; IEA electronic annotation; ISS sequence or structural similarity

Genes annotated directly (2):
- DUSP23 (dual specificity phosphatase 23): enables, IBA; IEA
- DUSP29 (dual specificity phosphatase 29): enables, IEA; IBA; ISS

Genes annotated directly: enables, IEA (66):
- PTPRK (protein tyrosine phosphatase, receptor type K)
- PTPRA (protein tyrosine phosphatase, receptor type A)
- PTP4A2 (protein tyrosine phosphatase 4A2)
- PTPRC (protein tyrosine phosphatase, receptor type C)
- PTPRN (protein tyrosine phosphatase, receptor type N)
- CDC14A (cell division cycle 14A)
- PTPN14 (protein tyrosine phosphatase non-receptor type 14)
- PPM1F (protein phosphatase, Mg2+/Mn2+ dependent 1F)
- PTPRM (protein tyrosine phosphatase, receptor type M)
- PTPN13 (protein tyrosine phosphatase, non-receptor type 13)
- DUSP28 (dual specificity phosphatase 28)
- PTPRQ (protein tyrosine phosphatase, receptor type Q)
- PTPRE (protein tyrosine phosphatase, receptor type E)
- PTPN5 (protein tyrosine phosphatase, non-receptor type 5)
- CDKN3 (cyclin dependent kinase inhibitor 3)
- PTPN7 (protein tyrosine phosphatase, non-receptor type 7)
- PTPRVP (protein tyrosine phosphatase, receptor type, V, pseudogene)
- PTPRS (protein tyrosine phosphatase, receptor type S)
- PTPN1 (protein tyrosine phosphatase non-receptor type 1)
- EPM2A (epilepsy, progressive myoclonus type 2A, Lafora disease (laforin))
- PTPN22 (protein tyrosine phosphatase non-receptor type 22)
- PTPRJ (protein tyrosine phosphatase, receptor type J)
- PTP4A1 (protein tyrosine phosphatase type IVA, member 1)
- DUSP14 (dual specificity phosphatase 14)
- DUSP19 (dual specificity phosphatase 19)
- PTPN12 (protein tyrosine phosphatase, non-receptor type 12)
- RNGTT (RNA guanylyltransferase and 5'-phosphatase)
- PTPMT1 (protein tyrosine phosphatase, mitochondrial 1)
- SSH2 (slingshot protein phosphatase 2)
- DUSP8 (dual specificity phosphatase 8)
- PTPN3 (protein tyrosine phosphatase, non-receptor type 3)
- PTPRZ1 (protein tyrosine phosphatase, receptor type Z1)
- TPTE (transmembrane phosphatase with tensin homology)
- LOC419429 (protein tyrosine phosphatase, non-receptor type 11-like)
- DUSP5 (dual specificity phosphatase 5)
- DUSP21 (dual specificity phosphatase 21)
- PTPRR (protein tyrosine phosphatase, receptor type R)
- PTPRD (protein tyrosine phosphatase, receptor type D)
- PTPRB (protein tyrosine phosphatase, receptor type B)
- SSH1 (slingshot homolog 1 (Drosophila))
- PTPRG (protein tyrosine phosphatase, receptor type G)
- PTPN4 (protein tyrosine phosphatase, non-receptor type 4)
- CDC14B (cell division cycle 14B)
- PTP4A3 (protein tyrosine phosphatase 4A3)
- DUSP6 (dual specificity phosphatase 6)
- PTPN6 (protein tyrosine phosphatase non-receptor type 6)
- PTPRO (protein tyrosine phosphatase, receptor type O)
- PTPRF (protein tyrosine phosphatase, receptor type F)
- PTPN23 (protein tyrosine phosphatase, non-receptor type 23)
- LOC100858919 (receptor-type tyrosine-protein phosphatase S-like)
- DUSP16 (dual specificity phosphatase 16)
- PTPN9 (protein tyrosine phosphatase, non-receptor type 9)
- DUSP1 (dual specificity phosphatase 1)
- SSH3 (slingshot protein phosphatase 3)
- DUSP7 (dual specificity phosphatase 7)
- DUSP15 (dual specificity phosphatase 15)
- PTPRU (protein tyrosine phosphatase, receptor type U)
- PTPN2 (protein tyrosine phosphatase non-receptor type 2)
- STAMBP (STAM binding protein)
- DUSP4 (dual specificity phosphatase 4)
- PTPN21 (protein tyrosine phosphatase non-receptor type 21)
- PTPRT (protein tyrosine phosphatase, receptor type T)
- DUSP22 (dual specificity phosphatase 22)
- PTPDC1 (protein tyrosine phosphatase domain containing 1)
- DUSP10 (dual specificity phosphatase 10)
- FRMPD2 (FERM and PDZ domain containing 2)

Genes annotated directly: enables, IEA; IBA (7):
LOC100857573 DUSP3 DUSP27 DUSP12 LOC423731 DUSP13 DUSP26
